Organism: Saccharomyces cerevisiae S288C
Source: Gene Ontology annotations
Aspect: molecular function
Evidence codes: IBA biological aspect of ancestor; IDA direct assay; IEA electronic annotation; IMP mutant phenotype; ISS sequence or structural similarity; NAS non-traceable author statement

Genes annotated directly (23):
- CHL1: enables, IMP PMID:10931920; IEA; IBA
- DBP9: enables, IDA PMID:15028736
- DNA2: enables, IDA PMID:7644470; IEA
- ECM32: enables, IDA PMID:9434351; IEA
- HFM1: enables, IBA
- MCM4: contributes to, IDA PMID:15723534 | enables, IEA
- MCM6: contributes to, IDA PMID:15723534 | enables, IEA
- MCM7 (DNA replication licensing factor MCM7): contributes to, IDA PMID:15723534 | enables, IEA
- PIF1: enables, IDA PMID:8253734; IEA
- RAD3: enables, IEA; IBA
- RRM3: enables, IDA PMID:12050116; IEA
- RVB1: enables, IEA; IBA
- RVB2: enables, IEA; IBA
- SGS1: enables, IDA PMID:9545297
- SSL2: enables, IDA PMID:8202161; IEA
- YPR204W: enables, IDA PMID:9837911
- YRF1-1: enables, IDA PMID:9837911
- YRF1-2: enables, IDA PMID:9837911
- YRF1-3: enables, IDA PMID:9837911
- YRF1-4: enables, IDA PMID:9837911
- YRF1-5: enables, ISS PMID:9837911
- YRF1-6: enables, ISS PMID:9837911
- YRF1-7: enables, ISS PMID:9837911

Genes annotated directly: enables, IEA (11):
MCM5 HMI1 MCM3 NAM7 STH1 YKU70 HCS1 SRS2 YKU80 SEN1 MCM2

Complexes and other annotated entities (6):
- CHL1-CTF4 complex: enables, IDA PMID:27397686
- CMG helicase complex: enables, IDA PMID:25313033
- CMG-Pol epsilon complex: enables, IDA PMID:25313033
- FUN30 complex: enables, NAS PMID:20075079
- Ku70:Ku80 complex: enables, NAS PMID:29290466
- MCM complex: enables, IDA PMID:20484375

Further genes annotated to more specific terms (7):
- HRQ1
- IRC3 (double-stranded DNA-dependent ATPase)
- MGS1 (ssDNA-dependent ATPase MGS1)
- MPH1
- RAD18 (E3 ubiquitin-protein ligase RAD18)
- RAD5
- RAD6 (E2 ubiquitin-conjugating protein RAD6)

GO term: DNA helicase activity
Unwinding of a DNA helix, driven by ATP hydrolysis.
Identifier: GO:0003678
Synonyms: ATP-dependent DNA helicase activity
Parent terms: is a helicase activity; is a ATP-dependent activity, acting on DNA
Child terms with annotated genes: four-way junction helicase activity (6); single-stranded DNA helicase activity (10); double-stranded DNA helicase activity (3); 3'-5' DNA helicase activity (14); 5'-3' DNA helicase activity (10); forked DNA-dependent helicase activity (1)
